# CHPT1

Organism: Homo sapiens
Source: Enrichr library BioPlex 2017
Set type: proteins that physically interact with the named protein or belong to its complex
Resource: http://bioplex.hms.harvard.edu/

Genes (26):
- APLNR (apelin receptor)
- BSCL2 (BSCL2 lipid droplet biogenesis associated, seipin)
- CD1B (CD1b molecule)
- CD70 (CD70 molecule)
- CDH13 (cadherin 13)
- CLEC2D (C-type lectin domain family 2 member D)
- ENTREP1 (endosomal transmembrane epsin interactor 1)
- ERGIC3 (ERGIC and golgi 3)
- FPR2 (formyl peptide receptor 2)
- GINM1 (glycosylated integral membrane protein 1)
- GPR52 (G protein-coupled receptor 52)
- KLK11 (kallikrein related peptidase 11)
- LRRC8B (leucine rich repeat containing 8 VRAC subunit B)
- NMUR2 (neuromedin U receptor 2)
- OPRM1 (opioid receptor mu 1)
- PDCD1 (programmed cell death 1)
- RXYLT1 (ribitol xylosyltransferase 1)
- SLC15A1 (solute carrier family 15 member 1)
- SLC1A1 (solute carrier family 1 member 1)
- SLC22A6 (solute carrier family 22 member 6)
- SLC22A9 (solute carrier family 22 member 9)
- SLC39A5 (solute carrier family 39 member 5)
- SLC5A8 (solute carrier family 5 member 8)
- SPPL2B (signal peptide peptidase like 2B)
- TMEM171 (transmembrane protein 171)
- VASN (vasorin)
